Organism: Dictyostelium discoideum
Source: Gene Ontology annotations
Aspect: molecular function
Evidence codes: ISS sequence or structural similarity

Genes annotated directly (1):
- DDB_G0287509 (UbiA prenyltransferase family protein): enables, ISS

GO term: menadiol geranylgeranyltransferase activity
Catalysis of the reaction: menadiol + (2E,6E,10E)-geranylgeranyl diphosphate = menaquinol-4 + diphosphate.
Identifier: GO:0120566
Parent terms: is a prenyltransferase activity
